GO term: CXCR3 chemokine receptor binding
Species: Rattus norvegicus
Database: Gene Ontology annotations
Description: Binding to a CXCR3 chemokine receptor.
Identifier: GO:0048248
Parent terms: is a CXCR chemokine receptor binding
Aspect: molecular function
Evidence codes: IEA electronic annotation; ISO sequence orthology; ISS sequence or structural similarity; TAS traceable author statement

Genes annotated directly (5):
- Cxcl10 (C-X-C motif chemokine ligand 10): enables, ISS; IEA; ISO
- Cxcl11 (C-X-C motif chemokine ligand 11): enables, ISO
- Cxcl9 (C-X-C motif chemokine ligand 9): enables, TAS PMID:14568964; IEA; ISO
- Pf4 (platelet factor 4): enables, ISS; ISO
- Cxcl13 (C-X-C motif chemokine ligand 13): enables, ISO
